Organism: Homo sapiens
Source: Enrichr library Rare Diseases AutoRIF ARCHS4 Predictions
Set type: genes associated with a disease
Resource: https://amp.pharm.mssm.edu/geneshot/

Genes (200):
NUCB1, LAMB2, GP9, SEC61A1, RAB32, CHPF2, BMP6, CTSA, PTCRA, MBNL1, SELP, ELF4, EHD2, CD151, LASP1, GP1BA, RP11-1180F24.1, KIF28P, MINDY1, DDX11L2, MOGS, CETP, FURIN, WDR81, NDST1,
LY6G6F, GRN, RAB27B, SCGB1C2, CLCN7, FAXDC2, MMD, STK40, ZYX, BEND2, GAS2L1, MPIG6B, TMEM140, ITGA2B, E2F6P4, MGAT1, CAPZB, ALOX12, TAX1BP3, GRAP2, TAOK2, MARCHF2, RRAS, MTPN, CAPN1,
SZRD1, TPP1, MINK1, AQP10, SCGB1C1, CLEC1B, TNFRSF1A, MAP3K7CL, ELOVL7, MMP14, MYH9, MYO1C, MYO9B, XK, MFAP3L, MEPCE, XXBAC-BPG32J3.20, H2AC6, PTPN18, MSN, RP11-578F21.9, PDLIM7, CYB5R3, LIMS1, OAZ1,
AKAP19, ESAM, TUBB1, DAPP1, ITGB5, GNAI2, AKT1, CTDSP1, MAPKAPK2, DDX11L9, PF4V1, TFE3, NIBAN2, PNPLA6, LRP10, LMNA, TGOLN2, DNM2, SLFN14, SMIM3, RSU1, MPP1, CERS2, STXBP2, CAPNS1,
SMOX, CABP5, TLN1, TGFBR2, TREML1, TPM4, PPP6R1, DAB2, INF2, ACRBP, SDF4, ITGB1, PDLIM1, TMBIM1, LAMP1, P2RY12, PXN, SKAP2, LRP1, DDX11L10, TRIM40, MGAT4B, LRRC32, PPBP, SLC10A3,
MFSD1, PACSIN2, CMTM5, NAT8B, RASA3, ABCC1, SPOCD1, GP6, RUFY1, ANXA11, SLC12A4, RGS18, LEPROT, ILK, PLXNB2, ARAP1, GSTA6P, TBC1D2B, ACTN4, PLXND1, DNASE1L1, PTP4A2P2, INPPL1, TMEM127, CRTAP,
NCBP2L, RGS10, SLC38A10, HDAC7, NCOA4, TAGLN2, LGALS12, TGFB1, ITGB3, CAVIN2, RRBP1, PSTPIP2, ACTN1, GNG11, WDR1, SMIM5, GPX1, MAX, ISY1-RAB43, ZDHHC5, GGTA1P, ENG, DDX11L1, ARPC1B, VCL,
PEAR1, RNH1, ABLIM3, FERMT3, PKHD1L1, CTDSPL, PIEZO1, RAB5C, FLII, GANAB, STOM, ECE1, ANO6, FLNA, PPBPP2, CXCR2P1, ARHGAP6, MGLL, ZNF185, PTGS1, ARHGEF2, RAB31, SPX, IKBKG, PF4

Set: Gray platelet syndrome
